Organism: Sus scrofa
Source: Gene Ontology annotations
Aspect: molecular function
Evidence codes: IEA electronic annotation

Genes annotated directly (2):
- A0A287AJR4: enables, IEA
- SNU13 (small nuclear ribonucleoprotein 13): enables, IEA

GO term: box C/D sno(s)RNA binding
Binding to a box C/D small nucleolar RNA.
Identifier: GO:0034512
Parent terms: is a snoRNA binding
